Organism: Homo sapiens
Source: DisGeNET, curated associations
Class: Disease or Syndrome

Associated genes (13):
- PEX1 (peroxisomal biogenesis factor 1): score 0.72; CTD, GENOMICS_ENGLAND, ORPHANET, UNIPROT; 9 papers
- PEX2 (peroxisomal biogenesis factor 2): score 0.61; CTD, GENOMICS_ENGLAND, ORPHANET; 1 papers
- PEX26 (peroxisomal biogenesis factor 26): score 0.61; CTD, GENOMICS_ENGLAND, ORPHANET; 1 papers
- PEX5 (peroxisomal biogenesis factor 5): score 0.50; GENOMICS_ENGLAND, ORPHANET; 0 papers
- PEX12 (peroxisomal biogenesis factor 12): score 0.32; ORPHANET; 0 papers
- PEX6 (peroxisomal biogenesis factor 6): score 0.31; ORPHANET; 0 papers
- PEX14 (peroxisomal biogenesis factor 14): score 0.31; ORPHANET; 0 papers
- PEX3 (peroxisomal biogenesis factor 3): score 0.31; ORPHANET; 0 papers
- PEX10 (peroxisomal biogenesis factor 10): score 0.30; ORPHANET; 0 papers
- PEX13 (peroxisomal biogenesis factor 13): score 0.30; ORPHANET; 0 papers
- PEX19 (peroxisomal biogenesis factor 19): score 0.30; ORPHANET; 0 papers
- PEX11B (peroxisomal biogenesis factor 11 beta): score 0.30; ORPHANET; 0 papers
- PEX16 (peroxisomal biogenesis factor 16): score 0.30; ORPHANET; 0 papers

Disease: Infantile Refsum Disease (disorder)
UMLS: C0282527
